# CTB-50L17.7

Organism: Homo sapiens
Source: miEAA, NPInter precursor

microRNAs (2):
hsa-mir-99a, hsa-mir-99b
